GO term: structural constituent of postsynaptic intermediate filament cytoskeleton
Species: Mus musculus
Database: Gene Ontology annotations
Description: The action of a molecule that contributes to the structural integrity of a postsynaptic intermediate filament cytoskeleton.
Identifier: GO:0099184
Parent terms: is a structural constituent of cytoskeleton; is a structural constituent of postsynapse
Aspect: molecular function
Evidence codes: IBA biological aspect of ancestor; IDA direct assay; IMP mutant phenotype

Genes annotated directly (3):
- Nefl (neurofilament, light polypeptide): enables, IDA (occurs in Schaffer collateral - CA1 synapse) PMID:25869803; IMP (occurs in Schaffer collateral - CA1 synapse) PMID:25869803; IBA
- Nefh (neurofilament, heavy polypeptide): enables, IDA (occurs in Schaffer collateral - CA1 synapse) PMID:25869803; IMP (occurs in Schaffer collateral - CA1 synapse) PMID:25869803; IBA
- Ina (internexin neuronal intermediate filament protein, alpha): enables, IDA (occurs in Schaffer collateral - CA1 synapse) PMID:25869803; IMP (occurs in Schaffer collateral - CA1 synapse) PMID:25869803; IBA
